microRNA set: BMI1
Species: Homo sapiens
Database: miEAA, miRTarBase mature

microRNAs (71):
hsa-miR-15a-3p, hsa-miR-16-5p, hsa-miR-544a, hsa-miR-548ap-5p, hsa-miR-452-5p, hsa-let-7g-5p, hsa-miR-586, hsa-miR-548j-5p, hsa-miR-548ar-5p, hsa-miR-200b-3p, hsa-miR-106b-3p, hsa-miR-487b-3p, hsa-miR-320a-3p, hsa-miR-128-1-5p, hsa-miR-376c-3p, hsa-miR-548y, hsa-miR-30e-5p, hsa-miR-580-5p, hsa-miR-194-5p, hsa-miR-3120-3p, hsa-miR-548ak, hsa-miR-548az-5p, hsa-miR-302a-3p, hsa-miR-548o-5p, hsa-miR-559,
hsa-miR-300, hsa-miR-379-3p, hsa-miR-548ae-5p, hsa-miR-548h-5p, hsa-miR-33a-5p, hsa-miR-548ab, hsa-miR-548n, hsa-miR-548c-5p, hsa-miR-548am-5p, hsa-miR-16-2-3p, hsa-miR-548w, hsa-miR-218-5p, hsa-miR-192-5p, hsa-miR-548a-5p, hsa-miR-548au-5p, hsa-miR-411-3p, hsa-miR-495-3p, hsa-miR-548b-5p, hsa-miR-183-5p, hsa-miR-153-5p, hsa-miR-3942-5p, hsa-miR-4495, hsa-miR-195-3p, hsa-miR-548as-5p, hsa-miR-708-5p,
hsa-miR-380-3p, hsa-miR-21-5p, hsa-miR-338-5p, hsa-miR-548bb-5p, hsa-miR-200c-3p, hsa-miR-548ay-5p, hsa-miR-15a-5p, hsa-miR-548ad-5p, hsa-miR-548t-5p, hsa-miR-128-3p, hsa-miR-200c-5p, hsa-miR-203a-3p, hsa-miR-27a-3p, hsa-miR-548aq-5p, hsa-miR-548d-5p, hsa-miR-4666a-3p, hsa-miR-4703-5p, hsa-miR-494-3p, hsa-miR-548i, hsa-miR-3622b-5p, hsa-miR-302b-3p
